# POGK

Organism: Homo sapiens
Source: miEAA, miRTarBase mature

microRNAs (58):
- hsa-miR-1-3p
- hsa-miR-129-5p
- hsa-miR-1295b-5p
- hsa-miR-130b-3p
- hsa-miR-17-5p
- hsa-miR-185-5p
- hsa-miR-18a-5p
- hsa-miR-1909-3p
- hsa-miR-1912-3p
- hsa-miR-218-5p
- hsa-miR-296-3p
- hsa-miR-29b-2-5p
- hsa-miR-3674
- hsa-miR-3680-3p
- hsa-miR-4306
- hsa-miR-4425
- hsa-miR-450a-1-3p
- hsa-miR-450b-5p
- hsa-miR-4644
- hsa-miR-4645-5p
- hsa-miR-4650-5p
- hsa-miR-4673
- hsa-miR-4747-5p
- hsa-miR-4773
- hsa-miR-490-5p
- hsa-miR-507
- hsa-miR-5192
- hsa-miR-5196-5p
- hsa-miR-548ac
- hsa-miR-548ae-3p
- hsa-miR-548ah-3p
- hsa-miR-548aj-3p
- hsa-miR-548am-3p
- hsa-miR-548aq-3p
- hsa-miR-548bb-3p
- hsa-miR-548d-3p
- hsa-miR-548h-3p
- hsa-miR-548j-3p
- hsa-miR-548x-3p
- hsa-miR-548z
- hsa-miR-557
- hsa-miR-5692a
- hsa-miR-5701
- hsa-miR-577
- hsa-miR-6077
- hsa-miR-6132
- hsa-miR-6511b-5p
- hsa-miR-6516-5p
- hsa-miR-6722-3p
- hsa-miR-6770-5p
- hsa-miR-6811-5p
- hsa-miR-6836-5p
- hsa-miR-7-5p
- hsa-miR-8068
- hsa-miR-92a-1-5p
- hsa-miR-93-5p
- hsa-miR-935
- hsa-miR-99a-5p
